tRNA methyltransferase complex
Homo sapiens, Enrichr library Jensen COMPARTMENTS

Set type: proteins located in a subcellular compartment
Resource: http://compartments.jensenlab.org/

Genes (17):
- ALKBH8 (alkB homolog 8, tRNA methyltransferase)
- ATOH7 (atonal bHLH transcription factor 7)
- DHFR (dihydrofolate reductase)
- METTL6 (methyltransferase 6, tRNA N3-cytidine)
- RNU11 (RNA, U11 small nuclear)
- SLC19A2 (solute carrier family 19 member 2)
- TRDMT1 (tRNA aspartic acid methyltransferase 1)
- TRIT1 (tRNA isopentenyltransferase 1)
- TRMT1 (tRNA methyltransferase 1)
- TRMT10A (tRNA methyltransferase 10A)
- TRMT11 (tRNA methyltransferase 11)
- TRMT5 (tRNA methyltransferase 5)
- TRMT6 (tRNA methyltransferase 6 non-catalytic subunit)
- TRMT61A (tRNA methyltransferase 61A)
- TRMT61B (tRNA methyltransferase 61B)
- TRNT1 (tRNA nucleotidyl transferase 1)
- UCN (urocortin)
